Organism: Homo sapiens
Source: Enrichr library DisGeNET
Set type: genes associated with a disease
Resource: https://www.disgenet.org

Genes (17):
KRAS, FANCG, MAP2K1, TSC2, TMC6, ABCB6, PCNT, NF1, BRAF, MAP2K2, TMC8, MSH2, AKT1, SMARCAL1, TSC1, PTEN, GNAS

Set: Cafe au lait spots, multiple
